Disease: dilated cardiomyopathy 1C
Species: Caenorhabditis elegans
Database: Alliance of Genome Resources disease annotations
Description: A dilated cardiomyopathy that has material basis in mutation in the LDB3 gene on chromosome 10q23.2.
Identifier: DOID:0110423
Synonyms: CMD1C; CMDC1; dilated cardiomyopathy 1C with or without left ventricular noncompaction
Parent terms: is a autosomal dominant disease; is a dilated cardiomyopathy
Evidence codes: IEA electronic annotation

Associated genes (1):
- alp-1 (LIM zinc-binding domain-containing protein;PDZ and LIM domain protein Zasp): implicated via orthology, IEA based on LDB3 (Hsa), Ldb3 (Mmu)
